# Thin lips

Organism: Homo sapiens
Source: Enrichr library DisGeNET
Set type: genes associated with a disease
Resource: https://www.disgenet.org

Genes (68):
ZBTB18, NOTCH2, LIG4, HNRNPU, ALG1, NBAS, SETD5, NIPBL, HDAC8, SRCAP, PDGFRB, SIN3A, CKAP2L, SMC1A, JAG1, MGAT2, MYMK, EIF2AK3, AMMECR1, ZFPM2, NKX2-6, GJA1, RUNX2, MED12, DDRGK1,
COL3A1, ERCC6, GDF1, SEC23A, HDAC4, IGF1R, TBCE, LMNA, ACSL4, SMARCA2, KMT2A, ZMPSTE24, RAD21, COL5A1, CITED2, UBE3B, SMAD4, CDH11, TALDO1, TWIST2, PYCR1, VAC14, PRMT7, CD96, ACTB,
XRCC4, ZBTB16, GATA6, SPECC1L, GATA5, SMC3, TXNL4A, ACTG1, KCNE5, PIGN, UBE2A, NKX2-5, GATA4, FIG4, CTCF, SATB2, FMR1, GJA5
